Transcription factor: ZNF251 (zinc finger protein 251)
Species: Homo sapiens
Database: ChEA3 tissue library, circulatory
Content: genes co-expressed with the factor in samples of this tissue

Co-expressed genes (300):
CCNL2, NAXD, FGFBP3, PROKR2, AHSA2P, ZNF629, MAPK8IP3, CSTP2, RANP4, OS9, SHISA3, SLC35D3, MST1, HLA-W, GOLGA1, ALKAL1, LPIN2, CLU, SRPK2, DCAF8, AC090954.5, FOXF2, MTAPP1, ENHO, ERICH5,
GFOD3P, TMEM120A, PTCH1, AKAP8L, RPS6KA2, DCST2, RP11-949J7.8, CIRBP, CTD-2033D24.2, ANKS6, NINL, MST1P2, LAMB1, SIRAL2, ALDH7A1, ZNF449, RPS3AP53, OBSCN-AS1, ZNF853, DDX42, PAN2, CTC-471F3.5, COL6A4P1, OVGP1, CNNM3,
LXN, LTBP1, TSPAN33, HABP2, AC093838.4, PLXNB1, MSL1, ASPRV1, LINGO2, ZNF223, PRKRIP1, TMEM123, B3GALT4, ADD1, RP11-694I15.7, ZSWIM8, ZNF608, CRAMP1, SAMD14, SUN1, ZNF862, CST2, FAM193B, RP13-33H18.1, NUMA1,
CHKB, ERMAP, KIF13A, AGAP6, BAHCC1, KIAA0753, DUSP15, IFT27, MAP3K12, ZNF512B, SLC7A3, NPEPL1, DELE1, CST1, ANKZF1, MDK, SLC25A29, ARHGEF17, PGGHG, TBC1D3L, COLEC10, FREM1, ABCB1, NPIPA1, KCNK12,
FHIP2B, RP13-346H10.2, UBQLNL, TTC23, CACNB3, ZNF182, SCAP, C14orf93, MROH8, UNC5CL, ZSCAN26, EML3, RP11-1277A3.2, SCMH1, TTLL3, TSPAN12, YPEL3, MAN2B1, SCARB2, LHCGR, ZNF532, MLLT6, ATF4, LRRC32, KAT8,
RP11-366M4.12, DZIP1, DYM, TNRC18, SLC16A14, SDK1, TLE2, ZNF316, NOP53, NPM2, CHD6, SPIN2A, BEND4, SHC2, CERS4, ZNF155, TBC1D9B, CASTOR3P, ACVR1B, ZSCAN21, LMNTD2, PON2, TEPSIN, ROBO3, AP1G2,
FGD6, SDCBP2, MTA3, PATZ1, MSANTD2, MADD, ZNF358, NISCH, ZNF767P, COL18A1, WASH2P, ZNF496, TBKBP1, AC138969.4, FRY, DEAF1, KMT2B, SPINK8, RP11-713P14.1, RHBDL3, EPN2, CLSTN3, SCARA3, GNRH1, CHD3,
COL11A2, ZNF263, PRRC2B, ANKS1A, SH2B1, SIRT3, CALCOCO1, ZNF219, FAM219B, PARP6, WHR1, DAPK3, CLASRP, COLQ, KDM2A, AKAP17A, PHF1, CTDSP1, GPR107, NFATC4, FNDC11, FAM193A, DAG1, NOA1, CEACAM19,
TMEM44, ACAD11, ZNF276, ZER1, HDAC10, CSNK1D, PTPRA, HDAC7, LEMD2, LRRC37A17P, TBC1D22A, DIO3, DVL3, ZBTB40, TM7SF2, APLP2, LRRC75B, CSGALNACT1, ERAP1, TRIM44, ZNF592, OR10A3, INPPL1, CUEDC1, POLL,
ZBTB5, SKOR1, VEZT, CDK5RAP3, MTND1P14, MTMR3, CD163L1, IL31RA, CLCNKB, SF3B1, GOLGA2P7, PARP16, NFE2L1, CC2D1A, SGSM2, VARS2, ZNF768, WSB1, NEK3, USP44, CATSPERE, LZTS2, PHF2, LTBP3, RAPGEFL1,
GGA2, RP11-419C5.2, NACA, FGF17, COL9A2, LEPR, ATN1, RNF31, RGL2, RUFY1, KDM4B, CTSLP6, TBC1D3B, MAML1, YJEFN3, TAF1C, ZXDC, GTF2IP5, GDPD3, MAU2, IL17RC, INHCAP, LRSAM1, SEC31B, ZNF581,
CTDSP2, ASRGL1, ACCS, C8orf58, SHFL, DTX3, H6PD, ST6GALNAC6, FAM86HP, DTNB, STRN4, HINT2P1, SLC35E2B, HOXB3, CTB-60B18.10, LDB1, ADAMTS10, ZFTRAF1, SNAP91, GRK2, C1RL, ALDH2, MYL5, BAZ2A, OSBPL5
